Disease: Usher syndrome type 1
Species: Xenopus laevis
Database: Alliance of Genome Resources disease annotations
Description: An Usher syndrome characterized by profound congenital deafness, vestibular dysfunction and early development of retinitis pigmentosa.
Identifier: DOID:0110826
Synonyms: US1; USH1; Usher Syndrome, Type I
Parent terms: is a Usher syndrome
Child terms with annotated genes: Usher syndrome type 1B (1); Usher syndrome type 1C (2); Usher syndrome type 1D (4); Usher syndrome type 1F (2); Usher syndrome type 1G (2)
Evidence codes: IEA electronic annotation

Associated genes (5):
- myo7a.L (myosin 7a L homeolog): implicated via orthology, IEA based on MYO7A (Hsa)
- espn.L (espin L homeolog): implicated via orthology, IEA based on ESPN (Hsa)
- espn.S (espin S homeolog): implicated via orthology, IEA based on ESPN (Hsa)
- ush1c.L (USH1 protein network component harmonin L homeolog): implicated via orthology, IEA based on USH1C (Hsa)
- ush1c.S (USH1 protein network component harmonin S homeolog): implicated via orthology, IEA based on USH1C (Hsa)

Further genes annotated to more specific terms (6):
- cdh23.S (cadherin-related 23 S homeolog)
- ush1g.L (Usher syndrome 1G (autosomal recessive) L homeolog)
- pcdh15.L (protocadherin-related 15 L homeolog)
- ush1g.S (Usher syndrome 1G (autosomal recessive) S homeolog)
- pcdh15.S (protocadherin-related 15 S homeolog)
- cdh23.L (cadherin-related 23 L homeolog)
